microRNA set: OLA1
Species: Homo sapiens
Database: miEAA, NPInter precursor

microRNAs (2):
- hsa-mir-222
- hsa-mir-26a-1
